# sertoli

Organism: Homo sapiens
Source: Harmonizome dataset GeneRIF Biological Term Annotations
Set type: biological term
Association: gene-biological term associations from literature-supported statements describing functions of genes
Measurement: association by literature curation

Genes (75):
ABCG2 AKR1C3 AMH AR ATRX AZF1 BRD2 BRD3 BRD4 CADM1 CALB2 CASP3 CGA CLDN11 CREM CTNNB1 CYP11A1 CYP19A1 DAZ1 DMRT1 ERBB2 ESR1 ESR2 ETV5 FASLG
FGF2 FSHR GAPDHS GDF9 GDNF GJA1 GNAS GPER1 GZMB HMGB1 HNRNPL IL1A IL1B IL1RN IL6 INHA INHBA INHBB KHDRBS1 KRT18 LRRC7 LRWD1 MTA2 NEWENTRY NR4A1
NR5A1 PFKFB4 PGR PRND PROKR2 RBMY1A1 ROCK1 SCARB1 SEPTIN12 SFN SHBG SLC29A1 SLC29A2 SLC2A3 SMAD2 SOX9 SRY TGFBR2 TJP1 TJP2 TNF TSPY1 TSPYL2 USP26 WT1
